microRNA set: SHANK1
Species: Homo sapiens
Database: miEAA, NPInter mature

microRNAs (4):
- hsa-miR-328-3p
- hsa-miR-331-3p
- hsa-miR-485-3p
- hsa-miR-6884-5p
